# HP_RECURRENT_INTRAPULMONARY_HEMORRHAGE

Organism: Homo sapiens
Source: MSigDB 2026.2.Hs, Human Phenotype Ontology

Recurrent intrapulmonary hemorrhage. A recurrent hemorrhage occurring within the lung. [HPO_CONTRIBUTOR:gcarletti]

Members (7):
- COL3A1 (collagen type III alpha 1 chain)
- HLA-DPB1 (major histocompatibility complex, class II, DP beta 1)
- PRTN3 (proteinase 3)
- WAS (WASP actin nucleation promoting factor)
- PTPN22 (protein tyrosine phosphatase non-receptor type 22)
- CTLA4 (cytotoxic T-lymphocyte associated protein 4)
- HLA-DPA1 (major histocompatibility complex, class II, DP alpha 1)

Exact source: HP:0006535
